Organism: Homo sapiens
Source: Harmonizome dataset ENCODE Histone Modification Site Profiles
Set type: histone modification site profile
Association: gene-histone modification site profile associations by modification of histone near gene in cell line
Measurement: histone DNA-binding by ChIP-seq

Genes (1381):
FAT3, CHODL, CD5, IDO1, AHCY, DORIP1, RBMXL3, OTOP2, RIOX1, HSD17B3, FTX, EPS15L1, TCHH, DACH2, MIR20B, CYP4F29P, KRT39, NFU1, MIR658, DUOXA2, LILRA4, CSNK1A1L, ZNF334, PCSK1, CCDC185,
OR1K1, TMSB4X, DEGS2, AKR7L, ARHGEF7, POLE4, OR10J3, ADAM2, AMIGO2, SREBF2, OR4C6, CSAG1, TMED1, MAGEB2, INGX, PARVA, SCRT1, PRAMEF4, AHR, IRS1, NR1I3, DEK, MGA, LRRC34, MYO1B,
SLC22A16, CDC27, C2CD2, PDE6B, FAM9A, ZNF772, PYHIN1, GRIK2, VPS37B, HOXB6, PEG10, CCN4, FERD3L, RAMAC, OR51E1, IFNA16, GYG2, OR1N1, RGS14, PAGE1, TAF1, TNK1, RNF130, LINC01555, DPRX,
SLFN13, OR10AD1, HSD17B12, ZNF735, CSTF2, CCDC87, ZNF232, MSL3B, ZNF671, ANKRD30B, MANBAL, MARK2P9, SNAI2, OR4L1, RTL5, CFAP90, VGLL2, MROH7-TTC4, TCF21, MIR935, SLFN12L, GDI1, CASQ2, RPL21, SIGLEC6,
LRRC10B, TDRD10, OR13C8, JAG1, PDILT, DCAF12L2, HTR1A, RAB3C, CD44, OR6Y1, JRKL, CLDN11, PRLH, OLAH, TIGD2, GNAS-AS1, DDI1, NLRC5, OR56A5, FEZF1, MIR1178, RIPOR2, KRT14, ADRA1A, MIR4750,
NEUROD1, CHMP3, OR4D5, MIR507, LOC400654, OR4F6, NDUFB11, FRMD8P1, AEBP2, RGS22, RPA4, CELSR1, RPH3AL, FGD3, CCL18, KAZN, THBS1, ZCCHC13, RPL37, OPHN1, KRTAP4-12, ACSL4, RIMS4, YIPF6, DLX6-AS1,
ZNF257, CXXC1P1, PSCA, KDM3A, B3GALT6, TTC28, RBBP8NL, SHANK3, LOC90246, AGGF1, SLC15A1, PRAMEF12, CDH8, LOC100132352, ACTA1, GLDN, ASIC2, MIR4480, ZNF449, ACYP2, H2BW2, MRPS24, PSMB7, HOXD4, ERC2,
RPL21P28, RCC1, RASL10A, COX6A2, MIR218-2, MSN, AMY2A, KRT5, ADORA2B, KHSRP, MRGPRG-AS1, ALX4, TBC1D3, SLC22A12, OR5I1, ARHGAP30, RDH13, GAB3, LY6H, UBC, SLC67A1-AS, CLEC4C, ESX1, IFNA6, ADAM30,
RAD51C, NXPE1, PDHA1, IL9R, IL1RAPL2, PAGE5, PDX1, CCDC120, CCN1, ID2B, HNRNPK, C1orf52, GSPT2, ZNF280C, OR3A2, CD300A, HCCS, GPC4, ASPSCR1, SHISA3, MLC1, DRD5, BTNL3, KLHL35, MIR106A,
POU3F4, CD300LD-AS1, FTMT, R3HCC1L, OR10A4, BTN1A1, ACADM, MORF4L2, RPL10, SRD5A2, LAMB3, SNORD25, MYC, CBLN1, SEMA4D, ECRG4, NKX2-6, FRRS1L, SLC6A4, LOC284080, KIR2DS4, PLP2, DBX1, OR10V1, ZNF708,
SHISAL2A, SPAG6, KRABD1, PRKACG, UTP14C, ZNF683, AREL1, LZTFL1, DHRS7C, GRM1, CBLL2, ONECUT2, SFI1, ELL2, SLC5A4, MIR515-1, TSSK6, KRT37, MCL1, OR9G9, PI4K2B, SV2B, P2RX5, RAB37, PGK1,
KCNH4, RPA2, CLEC4M, GJA4, FAM170A, G6PD, FLT3, SLC9A7, IGFL4, GAS2L2, KIAA1143, FREM3, GCNT1, HAVCR1, FOXN2, MIR3689C, PRR23A, KYAT3, METTL8, PAK1IP1, TBX2, MIR549A, PRDM6, IKZF3, SRRM2,
CNIH3, CENPI, SACK1G, RASEF, DPYSL2, KRTAP4-6, NKAPP1, TRIM52, TCP10L2, SNORA70G, C10orf90, FAM153CP, DDIT4, DEFB135, DUOX2, MS4A7, NKX6-1, ASB18, PRDM2, LILRB4, MIR3974, ISG15, BSX, EDF1, RFPL3,
MYO1H, TBC1D28, ACOT12, ADRA2A, SST, MYO19, MIR548AE2, LINC01546, DCHS1, FUCA2, OLIG1, NAPSB, OTOP1, RPL36A-HNRNPH2, RPL36A, IFNA2, NPFFR1, LILRA2, KHDC1, MIR548F3, KIAA1755, MIR519D, VBP1, OR51I2, NAGS,
KIAA1217, PDCD1LG2, HAO1, MLH3, LINC00470, HTR1B, HOXD13, CD7, PAQR9, CCS, OR9G1, RPLP1, ADGRE4P, AP1B1P1, ADGRL4, TSC22D1, NT5E, ZCCHC12, RNASE1, CABS1, NEFM, ARSL, ANP32D, ARHGAP6, MIR548F2,
TMEM221, LOC100132831, HAND1, UBQLN3, EBF2, INMT-MINDY4, ISL2, SLC71A1, CACNG5, LRRC3, SHROOM2, TSPAN6, GADD45A, KRTAP10-5, ADAMTS7, ITGB3, FOXD3, KCNG2, LINC00051, FZD2, VANGL1, MIR518A1, DEFA3, CASP2, TAOK2,
LOC100506321, PYY, STK38L, SNHG29, OR5J2, ZNF383, ELOA3P, MIR767, ACOT2, MIR508, IQSEC2, NDUFS4, HMGCS1, TMEM235, FLJ25758, KRTAP10-8, NUDT10, MIR4743, IFNB1, ZNF284, SNAP91, KBTBD7, FLJ45079, HNRNPH2, NACA4P,
DCAF17, FAM120A2P, ROCK1P1, SKAP1, ADAMTS20, TSC22D3, DMRT2, DNAH14, ERCC6, FAM47B, PIANP, SHC2, MIR506, ULBP1, NAV2, GLA, SSX5, TLX2, TMEM121B, CDX4, SPHKAP, NRBP2, GSS, CTAGE1, HYDIN,
LOC401324, KRTAP19-2, ZNF559, SNORD2, IQCF3, LEP, SNHG3, P2RY8, LYNX1, KCNF1, MIR545, HEYL, TOLLIP, DKFZp451B082, RDH16, PTPDC1, APLN, PRECSIT, SLC7A7, LOC100129520, MIR4776-1, SNORD27, PALM, MIR4329, SYP,
CMA1, RBMX, MAGEA8, ESR2, F3, NEFH, ZNF32-AS3, GAS7, SYCE1, PNLIPRP1, FN3K, ASCL1, CCDC177, MDM2, USP27X, PPP1R3F, HTR2C, KCNA3, PCDH11X, ATP12A, LOC375196, ESYT3, OR2A12, SAGE1, OR52E2,
GASK1A, TMEM185B, RMI1, TGIF2LX, ZNF426, EIF4A2, OR2AT4, FOXRED2, FZD7, IL31RA, MIR374A, OR4X2, RBM3, KRT38, WAS, EMC7, SNTB1, CYP17A1, PIN4, LOC729911, NDUFA1, YPEL3, ANAPC4, MAGEB6, XCR1,
GLB1L3, TM4SF19-DYNLT2B, SRSF2, DCAF8L1, PDZD11, OLIG3, FOXB2, KRTAP1-1, OR8U1, SLC13A5, AMBP, RBMXL1, TEKT4, FBLL1, MIR4457, PRDM14, HSPA5, SH3KBP1, PGBD4, MIR9-2HG, CCNQP1, ADRB1, ATF4, CEP15, PROM1,
BEND2, FLNB, ACKR4, OR1G1, GREM1, MLNR, LRIF1, S100A2, SNORD83B, MAGEE2, OR51G2, SCGB1C1, TAS1R2, MIR452, GJB4, OR1M1, KCNA6, TLX3, ZSCAN26, GBP5, AFG3L1P, OR10Z1, PAGE2B, NKX3-2, LOC642236,
PPP1R3D, ZBTB20-AS1, PCDHB3, MIR520F, OR6W1P, CT45A6, CHST7, IL1A, FGF13, TCEAL4, LRSAM1, MIR517A, GPR39, MAP7D2, TMPRSS12, OR4C11, GPC3, OR7G3, SLITRK3, TMEM255A, YBX3P1, MYH14, YES1, RANBP6, SNORA65,
SIRPB1, ANKRD34C, SATL1, LOC100507391, SERINC4, YDJC, TEX10, LOC151174, PLGRKT, RBM10, LINC00588, POM121L2, TCEAL1, TEX14, CXCL14, SWAP70, LOC100507351, VIPR1, INA, ADRA1D, MIR3689B, CCDC166, NT5C1B, CDK10, TBC1D8B,
SP9, HOXD3, ARFGAP3, LOC440300, PPP4R3C, ZSCAN23, UTP11, ELOA2, OR51M1, NME8, TTLL2, IRF6, NDUFA6, C10orf53, FOLR3, DKC1, LOC441601, VENTXP1, FRMPD1, CYP4F35P, MEST, CTNNA2, C2CD4B, PGBD1, MIR520A,
IFT27, OR6P1, PAXX, MAGEB16, MIR524, DIAPH2, EXOSC2, LRG1, CERS6, OR5AS1, KCNQ1DN, MIR196A1, OR10H3, MRS2P2, CDIP1, OR8H2, KLF14, MIR3156-2, LOC285484, GATA1, DIS3L2, MIR3614, MCF2L, THEM4, ARHGAP39,
NAP1L6P, MIR1260A, RBPJ, OLFM1, PPP1R2C, MBOAT4, SULT1C3, OR5D16, OR8U8, HRC, OR4C46, PHETA2, NCOA7, LRRC74A, RPL12, SLC18A3, MIR526B, ST8SIA6, PPP2R2C, OR14C36, ZNF154, AKR1D1, IER3, MIR4263, RAB41,
NUP210P1, TMEM213, MAGT1, ZNF777, ATOH1, DEFB116, RTL8C, P2RY4, RND3, SLC6A2, OR10A5, OR2T3, BPIFA2, IFI6, MIR4514, HOXD8, CCK, TBC1D30, PRNT, JAKMIP1, MIR384, EIF2AK4, TTYH1, PYGO1, NPY4R,
SLC16A2, XAGE5, PAX9, SASH3, SATB2, ZNF560, RFLNA, PABPC3, GABARAPL3, PHLDA1, FOXG1, KDM3B, SRD5A1P1, ADGRE1, HPSE2, DERL3, LINC00612, ARMCX2, MIR105-2, IFT88, CPXM1, L3MBTL2, TSPYL5, PRSS38, TERT,
ACTRT1, EIF5A2, SNORA11B, FAM47C, NTMT2, ZPBP2, JAKMIP3, FAM174B, USH1G, ACOXL, SNIP1, CDR1, CNKSR2, LOC255654, SLC6A5, SNORD12, RPS14, KLRD1, OR7D4, SIGLEC5, COX7B, SNORD83A, DMAC2L, RLIM, TDRD6,
ALDH1A2, TAF9B, MEIOC, VAC14, ZNF239, PENK, ANKRD26P1, GPR101, ARX, ADAM6, SPATA19, RAB39B, NRK, ZNF773, FOXO3B, ZNF600, LINC00303, SEMA3C, BCL2L11, LACTB, LAIR2, OR6N1, SLC6A1, RAP2B, MIR4711,
H3C6, FHL1, RAI2, GABRA6, VSTM1, DKFZP434J0226, ZNF177, RPL10A, SYN3, ASB12, MYF5, MAN2A1, MORC2, LILRP2, CFP, MIR3156-3, MAOA, CACNA1F, RP9P, MIR518A2, ELOA3BP, SALL1, LHX4, LOC648987, SIRPB2,
ZNF662, H2BW1, MMP10, MIR1301, FAM27C, GHSR, TASOR, DGKK, SNORD28, ACTN2, NDUFA13, MIR205HG, CRACD, RPL5, MIR10B, LINC00474, TCL1A, TACC2, MIR424, SCUBE3, NCOR1P1, AXIN2, CERS5, OR2T12, TAC1,
PRPS2, CRLF2, OR1F2P, EGR4, FTSJ1, C10orf88, HSPA8, PTOV1, C5orf47, TRANK1, CST11, INO80C, TPST2, DCHS2, LOC440173, CYTH4, VASH2, OTUD6A, LINC00589, MAB21L1, KIF2B, MMP8, GRIN2B, LINC02915, UBB,
SNORD61, KIF4A, OGT, ZFP41, LOC389705, TMEM108, ZNF663P, ZFYVE28, DELEC1, ANPEP, POTEH, ELFN1, TNFSF9, SNORD65, SNORD115-48, KIR2DL3, ZNF812P, HNRNPCL1, MEGF10, TRIM36, MIR4471, PBDC1, DCAF12L1, VCF2, PAGE3,
OPRD1, FABP6, MIR4422, GIMAP5, EOLA2, P2RX5-TAX1BP3, ZNF648, PLD4, LUC7L2, OR8K3, UBQLN2, DDX11L9, KIR2DL1, PON1, MIR205, RBM44, MIR515-2, SLC45A2, EEF1A1, TBC1D3F, AKAP14, RANBP17, TUBB8, SPRR2D, RBP7,
ALOX15B, CDH19, PHF21B, SNORD22, KLRC1, DCAF8L2, SUN1, ITGB4, AUNIP, TP73, DUSP9, NIBAN3, IRS4, MPP1, ADGRD2, ALDH1L1, OR51B2, AMN1, NLRP10, KLHL34, TRIM59, CTXN2, SPACA1, TAFAZZIN, SEPTIN3,
RRAGD, OR2T11, SKOR1, PCDHB4, MTMR8, OR7G2, D21S2088E, MIR663A, RBP1, MIR548T, SERPINE1, NRBF2, NLRP7, BCOR, SNORA70, CBR1, DEFA6, MIR21, ALDH5A1, PROX1, IL6, NLRP8, SNORD49B, ELMOD1, MVB12B,
GABRE, ARF6, FEM1C, SNX16, ZCCHC3, ANKS6, MIR561, BDNF, HOXA13, ZMYM6, OR8H1, MIR548Y, CSF2RA, HCN1, DEFB118, MIR298, DDX19B, GSC2, ARMCX5-GPRASP2, SPACA7, KIR3DL1, CLEC5A, LOC100130700, MROH7, SLCO1B7,
ZDHHC15, PCDHA6, ANKRD54, LAYN, SNRPB2, ZNF75A, TRIP4, THBS2, SPAM1, CLEC14A, SHE, CHM, OR4E2, OR4S1, NPAS4, HMGN3, GCNT3, ACTBL2, OR8B12, SP5, KRTAP6-1, ITGA3, DNAAF5, SNHG1, BARHL2,
CECR7, NEXMIF, MOV10L1, NKX2-3, SSTR1, TM4SF19, LIPT2, OR2G2, P4HA3, MIR516B1, MIR4675, HSPA2, LINC01559, OR2G6, MIA2, H1-1, DCANP1, CLEC9A, MBD3L1, LAMTOR1, CCDC82, EN1, EPCIP, LAIR1, SPIN4,
PFKL, RNF113A, OR51Q1, GPR26, RNASE7, GNL3L, LUZP4, KCNS2, PIGW, CBX4, CSTL1, LOC100533997, EIF1, MIR4290, RAB4A, ANKRD36BP2, MIR3194, PCAT1, SGCE, IFIT3, LOC339166, MYH7B, AMOT, ZNF831, AMN,
TARM1, RPLP0, LOC643387, ZNF559-ZNF177, RAB33A, HYI, OR11G2, LOC653486, ALX1, LOC392364, TUBG2, LOC401320, YJU2B, XAGE3, DACT2, C14orf39, PCDHB2, TMSB15B, EGFL6, PLA2G4F, SLC46A2, SNORD115-47, GLP2R, PRLHR, RAB9B,
KRT72, RASD1, SYT13, H3C1, MRGPRG, SNX8, MIR3689D1, LOC100131496, MMP13, PSMD10, GPR6, DHX40, MIR520E, PRR23C, MIR4420, NALF2, SERBP1, CT55, PCP4L1, KCNC3, FAM47E-STBD1, HOXD11, PRPS1, CALY, AHNAK,
USF1, TUG1, TAS1R3, OR10H4, TIGD7, SFN, EFCAB10, FEZF2, ZFP3, APOBEC3B, ZFR, PICSAR, OR2T10, MORC4, SNORD49A, CENPBD1P, ZFR2, KRT2, TMEM51, ADAM18, MIR4776-2, PTGER3, RPGR, TM6SF1, OR5M8,
ANXA2P3, CFAP91, OR4K15, LRRN1, PNMA2, ARL4C, MACROD2, FTHL17, SNX32, OR14I1, WDR13, LOC100130673, CTAGE11P, ABCC13, EBP, DMRT1, GSX1, MIR4440, MYH9, MRPS14, PORCN, ZBED2, SLC10A4, TBC1D25, KRTAP20-2,
KRTAP6-2, ZRANB2-AS1, SELENOI, LONRF3, GPCPD1, SLCO1C1, MIR3689F, DNAAF6, MIR4666A, EBF3, FMC1, SNORD12B, HERC2P4, TRIM71, MIR4275, NLRP13, SNORD31, NOS3, CYP2J2, MIR4291, ADORA2A-AS1, LINC00304, CD47, KRT6A, MIR4778,
MAGEB18, OR1L8, OR6Q1, HDGFL1, SOX14, ZNF133, TMEM51-AS1, ARMCX5, MAB21L2, TNS4, ZNF285, MAGEA10, OR13H1, SOX3, GABRP, NXT2, LAS1L, CRMP1, MIR3689A, TBX22, SEPHS2, RPL35, STARD10, PRR29, ZFP36L2,
LOC100130849, ZNF280B, ATG4A, PHAX, OR52R1, OR1A1, OR5C1, TERC, IQCF1, ENPP4, CEP72, FAM163A, NKAPL, DNAJB6, LILRA1, AKAP11, TEX11, BASP1P1, FAM156A, INMT, DCP1B, USP17L6P, LINC00272, MIR622, JUN,
LOC100507377, FOXR2, ATP6V0A4, OR51I1, ZCCHC7, OR10S1, DDX11L1, CCIN, CECR3, MAGEB10, MAGEB1, NHLRC1, TMEM89, MIR4488, ZNF69, MAGEA12, USP51, LOC285819, IQSEC1, CHRDL1, BRD7P3, EEF2, NUP62CL, AHSP, DPPA3,
LOC494141, PAX6, CYP1B1, ZIC5, SCN5A, UBXN10, TOX2, METTL24, KCNJ15, SSTR4, OR5D13, GABRA3, MFAP3L, ZNF833P, TFDP3, KCNG3, MIR636, MIR651, TRIM58, MIR3689E, FCF1, PHF8, DNASE1L1, RGMA, SCGB1B2P,
TAFA2, HOXD12, SNORD30, OR51L1, CCL14, LOC649330, MIR3689D2, C6orf52, OR2V2, ANXA2, CCDC81, SOWAHD, TBX4, MIR802, SLC66A1LP, CYYR1, SH3TC2, IL3RA, ASTN1, MFSD11, KLHL40, GNG4, OR5B3, KISS1, FAAH,
C1RL-AS1, KLF6, NONO, PRAMEF11, ZNF7, GPRASP2, HHEX, OR51G1, LOC100506730, TIMD4, UPB1, CRYBA2, PRR23B, CFAP144P1, TEX22, TEKT3, TNFSF11, MIR4508, ACTG1, IGBP1, SUMO3, NT5C1B-RDH14, SNORD26, AJM1, CFAP107,
SLC3A2, WRAP73, SPIN3, ARHGAP22, MIR18B, ZNF280D, KIF15, ANKRD30BP2, CADPS, RASGRF2, TMEM167B, MAP10, SNORD139, KCNA10, KRT32, ABHD12B, MIR4264, GBX2, OPN1SW, MIR519E, MIR498, SNORD29, PM20D1, GSDMD, MOXD2P,
MOB3A, UBE2DNL, LY9, SDF4, HYPK, BRINP1

Set: H3K9me3_keratinocyte_hg19_1
